Gene list: Dwarfism
Species: Homo sapiens
Database: Enrichr library DisGeNET
Set type: genes associated with a disease
Resource: https://www.disgenet.org

Genes (276):
ABHD12, ACAN, ACP1, ADAMTS10, ADAMTS2, AFF4, AGT, AHCY, ALDH18A1, ALPP, ANKRD11, ANTXR2, ARID1B, ARSL, ASRGL1, ASXL1, ATHS, ATP8B1, ATRNL1, AVP, AZF1, B3GALT6, BCL2, BEST1, BGN,
BHMT, BLVRB, BRCA2, BRD2, CANT1, CCDC8, CCL27, CCN1, CCN6, CCND1, CDC45, CDC6, CDK5RAP2, CDK6, CDKN1C, CDKN2D, CDKN3, CDT1, CFAP410, CKAP2L, CMAS, CNP, CNTLN, COA3, COL10A1,
COL1A2, COL2A1, COMP, COX4I1, COX7B, CPAP, CSF2, CSF2RA, CTCF, CTSA, CTSK, CUL7, CYP2C18, CYP2C19, CYP2C9, DHCR24, DLL3, DMD, DONSON, DPH1, DVL1, DVL3, DYM, EGR3, EPHB2,
ERCC1, ERCC4, ERCC6, EVC, EVC2, F2R, F8, F9, FAM111A, FBN1, FGF13, FGF2, FGFR1, FGFR2, FGFR3, FLNB, FSHB, FUT4, FZD2, GH1, GHR, GHRH, GHRHR, GHRL, GHSR,
GINS1, GLB1, GLI2, GMNN, GNAS, GNMT, GORAB, GP1BA, GPC3, GPD1, GSS, HAPLN1, HCCS, HHAT, HIP1, HMGA2, HMGB3, HNF1A, HOXA5, HOXB2, HRAS, HSPA9, IDH2, IDS, IGF1,
IGF1R, IGF2, IGFALS, IGFBP1, IGFBP3, IGHD, IHH, IL23A, IL3, IL3RA, INPP5K, INPPL1, KAT6B, KDM5C, KMT2B, KMT2D, KRAS, LARP7, LBX1, LEMD3, LEP, LHX4, LMNA, LTBP3, MAP2K1,
MAP3K7, MAP4, MAPK1, MAT1A, MCM2, MCM4, MCM5, MCM9, MESP2, MIR140, MMP13, MMP14, MOSPD1, MT-CO2, MTR, NAPSA, NAT10, NBAS, NBEA, NDUFB11, NF1, NFKB1, NIN, NPPC, NPR2,
NR1D1, NR1I2, NSMCE2, OBSL1, ODC1, ORC1, ORC3, ORC4, ORC6, OTX2, OXT, PCNT, PCYT1A, PDE4D, PDLIM3, PDLIM5, PEX7, PIEZO2, PIK3R1, PLK4, PMPCA, PNPLA6, POC1A, POLD1, POU1F1,
PPP1R15B, PRL, PROP1, PTDSS1, PTH, PTH1R, PTHLH, PTPN11, PWAR1, PYCR1, RAC1, RAF1, RAI1, RB1CC1, REG1A, REN, RIT1, RMRP, RNU4ATAC, ROR2, ROS1, RTTN, RUNX1, SALL4, SDS,
SERPINA7, SHOX, SHOX2, SIL1, SIN3A, SLC20A1, SLC26A2, SLC35C1, SLC52A2, SLC6A3, SLPI, SMAD4, SMARCA2, SMN1, SMN2, SMPD3, SOAT1, SOD1, SOX9, SPART, SPRED2, SRY, SST, STAT1, STAT3,
STAT5B, STC1, STS, TBX1, TBX6, TCTN3, TG, TGFB1, TH, THRA, TIMP3, TP53, TRAIP, TRIP11, TRMT10A, TRPV4, TWIST2, VDR, WDR73, WNK4, WNT4, WNT5A, XIST, XRCC4, XYLT1,
ZBTB38
